Gene set: KIAA0182
Species: Homo sapiens
Database: Enrichr library BioPlex 2017
Set type: proteins that physically interact with the named protein or belong to its complex
Resource: http://bioplex.hms.harvard.edu/

Genes (10):
- LLGL2 (LLGL scribble cell polarity complex component 2)
- HAO2 (hydroxyacid oxidase 2)
- HMG20A (high mobility group 20A)
- TIMCC (TIM double twin CX3C motif chaperone)
- FGF1 (fibroblast growth factor 1)
- SNAI1 (snail family transcriptional repressor 1)
- DOK4 (docking protein 4)
- HDAC1 (histone deacetylase 1)
- HMG20B (high mobility group 20B)
- TCF4 (transcription factor 4)
